ZNF766
Homo sapiens, Harmonizome dataset JASPAR Predicted Human Transcription Factor Targets 2025

zinc finger protein 766.  (NCBI Entrez Gene Database, 90321)

Link: https://ncbi.nlm.nih.gov/gene/90321
Set type: transcription factor
Association: target gene-transcription factor associations predicted using known transcription factor binding site motifs
Measurement: association by computational motif search

Genes (2500):
H4C15, H3C7, MC5R, ZNF701, MPZ, CT45A8, CLEC1B, HMSD, POTEB3, MAPK7, DIDO1, ASDURF, CCR5, PCNX4, KRT23, BCL11B, ANTXR2, BPNT1, H2BC4, OR56B1, SOS1, CT45A7, WFDC11, KIF20B, PRR20E,
OPN1MW3, LINC02762, TLR10, ISY1-RAB43, OR2G6, ZNF14, ELMO2, BUB1B-PAK6, SLCO1B1, NSRP1, COX7A2L, ANXA2R, ZBTB8B, ZNF691, SCGB3A2, CTBP2, OR4F17, DEFB116, SCN1A, KIAA0232, TCEAL6, ASB11, PCDHA6, IDS, LILRB1,
ADAT1, CT45A10, ACSL5, PCDHA4, PRSS58, FPGT-TNNI3K, CLEC4C, NCOA7, DMD, TSPAN14, NUP54, MMP12, VLDLR, CELF2, TENT2, OR10C1, CFHR5, PUF60, MAGEB18, OR2A1, IL6, UNC45A, ING3, CCDC136, SLCO1C1,
MYOF, TTC33, ANKEF1, CEP15, DBF4, EPX, TOX4, PCDHGA9, TMEM177, CRTAM, ABCB11, XRCC1, CYP4Z1, FAM47C, MYOCOS, SP8, TCF7L2, TBC1D3I, KRT40, RGS18, DHX38, PACRG, ATAT1, LY75-CD302, POU5F1B,
OR8H1, ABCA6, PRPSAP2, EIF3E, FIBIN, VEGFD, AP1AR, ZNF670, ASIC5, CRB1, OR6C3, SLC35A3, DNAH9, PDE4DIP, MAPK6, TYRO3, POLR1B, NPL, KLHL7, TIA1, FKBP3, SLAMF7, OR13F1, SNX11, GBP1,
ERMP1, RAB3GAP1, AQP9, ETFDH, CES5A, PCDH15, PPP1R11, HSD3B2, GRWD1, CSRP1, PTP4A1, BNIP5, KLHDC1, RSL24D1, PCDHGA10, ACE2, LSM10, BCAS2, THUMPD2, DTNA, IFT122, AMTN, OR4F15, TFAP2D, N4BP2L2,
KLRF1, ANKUB1, PRR23D2, ANKS4B, AIMP1, PYDC1, EPGN, TSC22D2, SH3BP5, FAM25G, KDM4E, BICRAL, AKAP11, AKR1B10, XAGE1A, MRPS11, MRPL46, TMPRSS11A, GGPS1, GOLPH3L, ZNF615, DCAF11, RIMBP2, ABHD12B, EYS,
GUCA1ANB-GUCA1A, DEFB112, PLPPR3, CHMP5, ARF6, CENPS-CORT, OR2B6, MRPL13, ZNF783, EMSY, LIN9, REXO2, PCDHB5, ACSM5, PSMA2, CTAGE8, OR12D3, RGPD1, FXYD6-FXYD2, H2AC11, SRSF3, EIF2AK1, AGR2, MED12, SCG2,
PYHIN1, ZSCAN30, TNPO2, ZCCHC8, AP1M1, TMEM183A, KERA, CPE, ATP2C1, CALML3, GPR149, ARSK, SKIC3, FABP4, RDH16, USP30, COL19A1, PPAN-P2RY11, C1QTNF1, B9D1, NEMF, NXF2B, UFD1, OR2M3, TAAR2,
NUGGC, HHLA1, HEPH, UBE2B, CDKL3, VTCN1, SDF2, SUPT6H, OIT3, SDR9C7, RBM15, CCZ1B, OR2L3, RASL12, WNT16, OR4B1, UXT, TAAR1, SLC26A7, FMO3, RBM33-DT, ACKR4, MS4A18, ATPAF2, SNX6,
ZFP91, LPXN, CCDC60, TSHB, S100A5, DAAM2, SLC38A1, SPRY3, TAFA3, PRSS48, BDNF, HLA-DQB2, OR2A25, ZFP69B, HTR3E, SFT2D1, TRIM43, CTAGE15, DMBT1, PTPN21, ULBP2, RNF146, TTI2, SPDYE8, RASSF1,
SGPP2, SNAPIN, OR9K2, TNIP3, KRTAP20-2, DNAJB14, PPIAL4E, OSTN, NBDY, MRGPRX1, SLC2A2, VIPAS39, FANCM, ANKK1, OR2T1, PCDHA12, ZPBP, OR5BS1, RXFP3, C1D, FAM3B, PEX13, SRRM5, DEFA4, ZBTB1,
OPN4, SAA2, GTPBP8, OTOL1, AKNAD1, PCDHA11, ZNF134, PCDHB2, VDAC2, RNASE11, EOLA2, FAM43A, SCYL2, PIK3R4, POLR1E, GNL2, STK17B, LDLR, NADSYN1, DHCR7, IFI27, MEF2C, ALG5, PWWP3B, LRRC17,
PPP1R9B, EMC1, PRMT6, MS4A6A, TBC1D15, OTOGL, CACNA1C, BMP5, TAF13, STK38L, ASCC3, CXCR6, VMP1, MRPL39, MS4A3, KPNA2, COL25A1, ATP2C2, SCCPDH, OR4N5, PI4K2A, FBXO39, DISP2, KATNBL1, SGMS2,
CSTF1, HAO1, P2RY12, ZSWIM3, PLRG1, EVI5, NXF2, PTPMT1, JAM2, SSR3, CPPED1, RASAL2, FRMD4A, ACRV1, VCF1, AP2B1, SLAMF8, CRYAB, OLIG1, WDR19, ACOT1, LRP12, SCYGR2, WDR41, CAPN13,
OR51F1, FIG4, AKR1C1, CNOT2, GNL3L, NPIPB7, MTOR, MOCS2, PSMB7, PSMA7, ERMARD, ZNF140, PITRM1, TAF11L14, DDX24, IFI27L1, ZNF260, CXCR1, OR52N1, POGK, SPTA1, SETDB2, ANKFN1, MRPL32, SLC16A9,
TMPRSS11B, GPR22, MICAL1, NOXRED1, COX17, MORC1, MIPEP, HRNR, CXXC1, BDH2, NIPSNAP3A, SMLR1, EHBP1, CCDC82, JRKL, SLC38A3, PTRH2, OR11H7, TECTB, MAP4K2, ZNF585A, GLIS3, MINAR1, TRIM51, GLMP,
PLAAT4, MBD4, FLG2, OR1L4, PGBD4, BASP1, CRYZ, CDC45, MYT1L, NUDT19, CCDC24, ARSL, CSN1S1, ATP2B4, MSANTD3, H2AJ, SLC16A7, CLEC9A, RAB33B, HDAC1, ZNF3, CPNE1, NUMB, SPATA31D1, SYN3,
SCN3A, EBF1, CAV1, OR4A16, OR14J1, RORA, TMEM182, SLC67A2, IWS1, DHX36, STYK1, TMEM202, PCDHB11, WDR75, ERBIN, NDUFA12, TAS2R8, IL20RB, DLGAP3, PLXNA3, ZBTB35, SLC25A40, COX5A, LCE3C, SLC35B4,
AMOT, ZNF541, PPP2CB, DDX19A, TP53RK, PGLYRP4, IFTAP, NR2F1, ACP7, RBMXL3, SPARCL1, RCC2, SMIM8, TMLHE, WNT8B, CGN, ZNF816-ZNF321P, ZNF816, FLG, P2RY14, LONRF3, MSLN, CWF19L2, GLYAT, YJU2,
HOXD3, STRIT1, CA3, LDHA, MACROH2A2, DLC1, SMOX, GABRG2, SETMAR, OR7C2, MOGAT2, ZNF426, OR52E2, SKAP2, SH3BGRL, KPNA5, LIPC, TAC1, TXK, TSPAN6, SORBS2, GNAO1, TCTN3, TIRAP, LEPROT,
SETD6, HS2ST1, SELENOF, KBTBD13, MS4A1, TAF1B, OR5D18, SLAMF6, GPR34, MAP2K5-DT, PALMD, RIOK2, CD1E, SAP30BP, RECQL5, RASGEF1B, NAPEPLD, MYH3, MRPL50, ZNF217, ATP5PB, JAML, FAM47B, CPLX4, NDUFAB1,
PRL, MAGIX, FAM90A10, FAM90A19, MBTPS2, GLRA1, MECP2, CYFIP1, WASHC3, TMEM106B, DORIP1, FGA, MDFIC2, PTPN22, INTS10, ZIM3, TRIM49D2, BRS3, LGALS14, UBL7, USP47, EIF2S3B, SLCO6A1, MAP2K6, TNFSF11,
AMELX, CRYBG3, RRP15, TAS2R39, OR51I2, PDCD6IP, SPINK7, CTBP1, MGST3, XIAP, NOL11, CABS1, FAM167A, GHITM, OR4C12, AS3MT, CFH, USP32, SHTN1, RNF43, PCDHA9, FSHR, ZBED6, ZC3H11A, MRPL37,
STARD5, DEFB130B, GNB5, OR10G4, NAMPT, MKRN3, CCDC198, TARP, FLII, TRAPPC3L, ZNF331, DEFB130A, PARP1, PCDHB16, PTPRB, SPCS3, SEC11A, BBC3, TEK, TDRD12, SMAD5, MRPL30, MRPS18C, IMPDH2, TAF1,
PTGR1, OR13A1, SERTAD4, PRR15L, NFRKB, MCM8, FERMT2, CDC42EP3, CLDN10, KRR1, RPS4X, CMC4, TNKS2, SHLD2, CSNK2B, INTU, AKR1C8, MOGAT1, CELA2B, PXMP2, EPC1, FAM135A, ZNF594, BARHL2, OR2B2,
TMPRSS7, DSG1, ZNG1E, AMPD1, POLR2D, TM4SF18, FAM186A, GGACT, OR4N4C, ADAM18, REPS1, DEFB126, CLIC6, ERVV-2, OR5I1, OR9H1, ZNF195, ABCB1, RIT2, ANKIB1, MRPL1, SFI1, MED6, ITLN1, CLEC4G,
NCKAP5, IL2RG, TRIM61, LRTM3, PCDHA2, C1QTNF3, SAMD3, TMEM200A, FOLH1, EXOSC9, TEKTL1, SERPINA9, SRD5A1, NSUN2, IL13RA2, LIPH, ZNF93, AHSA1, CPA2, PRRC2C, PCDHA5, QTRT2, STOML3, SPRR2E, SLC44A5,
ANO5, ZNF284, CALHM5, POU2AF2, HELQ, LIAS, RPL9, COL17A1, CFAP206, NPIPB6, IFI27L2, VN1R1, PMEL, PSMD10, FBXL12, ATG4A, MYL12B, SAMSN1, VPS45, RAB30, GID4, MUC15, FTO, CIMAP3, BCHE,
UBL5, PDGFRA, IL6ST-DT, STK24, CCDC148, JPT1, PCDHB9, CTLA4, SLC5A12, AGPAT4, JADE1, MCF2L2, EAF1, LINGO4, IDO1, DUSP13B, ZNF705A, OR4K13, BLK, FLRT2, PCDHGA12, SIDT1, NOTCH2, SRFBP1, SLC35F6,
LRRIQ3, FPGT, PMF1-BGLAP, RNF19A, SUPT20HL2, ELAVL2, CRLF2, FABP5, MRPS17, FNDC8, THBS3, PDSS2, WSB2, CCL8, GKAP1, GIMAP7, KPLCE, KCNK2, UGT1A1, TNNC2, FKBP1C, P2RX3, CCNB1, PRDX1, ELOVL3,
YWHAQ, EYA3, SPOCK1, OR51E1, NR2C2, PCDHA10, DHRS7, UBE2A, OR10J1, DIMT1, STX7, SWT1, GEMIN8, IPO11, ZC2HC1C, CCDC77, KDM5A, MRPS18B, SLC39A10, EPYC, MAP4K4, DDX20, HOXC12, GDPD4, MAB21L2,
PHLDB2, RAP1A, FBXO40, CXCL8, SLC22A9, BPIFA2, VIM, NPNT, RAD51D, SPEM3, CD163L1, ARHGAP29, RPS3A, EFCAB5, OR10T2, USP14, ACTR3B, ST8SIA1, RPL15, SLC16A6, FBXO25, GRIN2B, LIPI, PAFAH1B3, CCNT2,
ZNF207, CD83, SPDYE16, NIPSNAP2, SCGB1C2, CPSF6, KCNN1, GCM1, TDRD5, MREG, HABP2, SLC35G6, OR8J1, NUDT21, GAR1, PAN3, HMOX2, ANGPT2, AP4S1, GABBR1, PLEKHS1, DCT, SBDS, LCA5, PLET1,
SPACA3, SLC12A9, NDP, RPL17-C18orf32, KRTAP23-1, CD40LG, EVI2B, MIURF, HMCES, SUDS3, JADE2, XRCC5, DEUP1, OR12D2, MBL2, SVOP, TAS2R38, PRPF39, GLB1L3, AGTR2, SEMA6C, METTL6, RPSA, CLCA2, GSTA2,
LNPK, CEP192, OSTC, NXPE1, EVA1A, SPATA31G1, NDUFC2-KCTD14, NANOS2, LRRCC1, OR2V2, RPS23, ALG9, NUTM2G, ZBTB38, CNTN6, PPIH, ADAMTS10, RAD54B, BPGM, KLHDC9, AADACL2, DOK2, CDH19, MOG, FCAR,
SC5D, LIMS2, PMM1, CYP4F2, UBXN4, CAB39L, MAGEB5, CTSH, KIF5A, IKBKE, KRTAP12-3, PRKAB2, IMP4, AASDHPPT, EFCAB13, GPR42, PIMREG, CDK2, THEMIS, LMO3, KIF4A, MTMR2, TRIM60, GTF3C5, TOP2A,
RUNX1T1, RIDA, TMEM244, TMUB2, GRIK5, DSPP, SFTA2, ZNF8, SEPTIN8, OR10X1, CUX2, RELB, GPR15, SCARF1, PIGBOS1, UBXN11, GEMIN6, SRSF7, PYDC5, ARHGEF10, IGFBP5, GOLGA8B, DTD2, BPIFA1, TJP2,
OR6C1, FRAT1, TAS2R40, FCSK, H3Y2, FAM89B, CRHBP, STK33, ZNF782, GDA, LRRC19, ATP5F1E, ROBO1, SETD1A, CD52, IL18RAP, KLHL5, SNTB1, PNKD, SEMA3C, SIRT7, OR2D3, GALNT18, TMPRSS4, LCE1E,
AURKA, AADAC, CDKAL1, SPANXN5, ATRX, PLSCR2, TRAPPC12, NEIL3, SSX4, WDFY2, SEC23A, ALKBH8, DBI, KRTAP22-2, TRIM48, NR1I2, BNIP1, PPFIA2, FEZF1, RDM1, CFHR3, CCNJL, NAB1, FCRL5, CFAP141,
DDX56, OPALIN, CDX4, CCL13, PPY, RSAD2, SERTM2, ADAM21, COX16, SYNJ2BP, SYNJ2BP-COX16, LDHB, BPIFB6, RAP1B, PFDN4, SPATA17, DUS4L, VMA22, PDCL2, ATAD5, PHACTR1, INHBC, GJB5, TRAM1L1, CCDC90B,
GAPT, RHOBTB1, OR2T10, ALDH3A2, MBNL2, KRT3, LUC7L, LOC101928965, SPATA31A6, CPSF4, CRIPTO3, HKDC1, UCN2, UCK2, OR14L1, GPR55, LARP7, ZGRF1, DDI2, ANGPTL1, DNAJC12, GPAT2, FMO1, PGA4, PGA5,
HJV, TRARG1, GPHB5, DCX, PDCD1LG2, RBM48, ETNK1, EXD3, PADI3, SPEM2, LEUTX, KIR2DL4, DEFB132, TRNAU1AP, SPSB4, DYNLT2, VRK1, RPS4Y2, FURIN, BMPR1A, CYP2F1, AGMO, DSG4, SLMAP, TRIAP1,
OR6Y1, PMPCB, KLHDC8A, ZNF121, METTL16, PDK4, CYP2S1, VEPH1, PCP4L1, FCN1, TIFAB, TCEAL8, SLC35A2, TYW3, POT1, INIP, POU4F1, FPGS, PIGU, ZSCAN16, OR2K2, HMGN5, SPG11, GRAMD1A, RICTOR,
SLC1A4, SAMD13, CREB1, TAL2, OR9A2, PDPR, OTUD3, PPP3CA, GZMA, PTPRR, OPN3, RFTN2, ARHGDIB, SEMG1, CCDC182, DDX11, UNC93A, PILRA, POLL, GORAB, KCNJ13, PRAMEF2, PRKN, SARDH, KRTAP27-1,
DARS1, PKIG, P2RX7, CENPH, IDH3G, MYCN, TUT7, GPX3, KRTAP20-4, S100A10, REXO5, BMP6, EMC7, SULT1A1, NUP98, PGAP2, BLVRA, CCDC169-SOHLH2, DTX3L, TRPC1, YIPF1, COX8C, SUN3, CFAP73, VSIG1,
ZNF229, ADAMTS6, UGT2A1, ZSCAN26, INPP4B, RXFP1, RBBP6, IKZF3, MRPS30, LGALS13, FAM91A1, FSIP2, FOXI1, THNSL2, BBIP1, GTF2E2, LSM5, AVL9, HINFP, TMEM273, OR1R1, USP40, SPTLC3, GPR82, ZMYM6,
WNT5B, ZIK1, UMODL1, LCE1D, SPANXA2, NUDC, CRACR2A, ELMOD2, SLC10A5, ARL14, SCML1, EDEM3, NUTM1, DHODH, OXSM, TMOD1, CLCA4, CCL18, PSMB1, MTBP, HTATSF1, PON2, NOL6, ARHGEF5, RAB43,
SLC10A2, LPL, PHOX2B, AP2S1, TMEM71, CT45A5, SECISBP2L, KRT76, CEP44, KRTAP9-2, PCDHGB7, MED13, IPO13, KLRC3, CD2, PCDHGB3, SLC2A14, AP3M1, OR7C1, IGSF1, CHAC2, SCN8A, MAU2, SUGP1, PIGV,
APBA3, OR10H5, ZNF117, ERV3-1, OMD, SS18L2, PGA3, OR4D11, MAVS, CYYR1, POSTN, BCL7A, MOB4, CST5, ENPP2, TRAT1, L2HGDH, EPG5, KIDINS220, CHRFAM7A, SULF2, WWC1, OR1S1, DNPEP, OR5K1,
LLPH, ACOT9, RASSF8, RHAG, UBE2E1, OAZ1, CDH18, ARL9, ITGB7, THAP9, ZNF521, ADH1A, ZNF514, ZNF2, SLC30A9, DSC3, DYNC2H1, KIZ, COX7A2, CRYBA1, ZNF664, MMS22L, PROX1, PEX5L, YPEL1,
BZW2, SPACDR, PI3, NBPF1, SYTL5, GSX1, IQCF1, CCNB3, EVX1, ZNF878, AZIN2, CCR9, SFTPA2, E2F7, TSLP, LGMN, ABAT, OR4S2, LRRC30, DISP1, DNAAF4, TMEM17, SLC35F2, SNAP23, ZNF106,
MDN1, NTM, KRTAP9-9, THAP1, OR5V1, DFFA, PEX14, MIS18BP1, OR7D2, KMO, KLRD1, EI24, AREG, SUPT4H1, POLG2, TFAP2B, TNFRSF10B, ZNF524, SAXO2, EFL1, PLPP6, OR7A17, OR2A14, GAGE12B, B3GALT5,
SCUBE2, KLHL15, RBM28, PPP1R2B, ADGRE5, CNOT6, DGKA, PSKH1, AMBN, KRT74, APOBEC3B, CD200, SELENOP, CIPC, RTN4, RGPD5, MAGEH1, SNRK, CDC73, RPL27A, TRIM66, OR10D3, RGS1, NPAT, ID2,
CSMD3, CMKLR1, LUM, YTHDF2, MAP3K4, CASP5, COX11, STXBP4, PTCHD4, TTC12, CCDC33, DPPA4, ALG13, MC3R, ANGEL2, OR4K14, MSTN, TMEM252, G6PC3, VPS33A, BEST1, YOD1, ZNF618, SLC17A3, BET1,
HTR3B, LRRC70, STK17A, HSFY2, ZNF880, ZNF728, DEFB105A, CYTIP, ARHGAP11A, INPP1, PTPRA, MAGEC3, KCNE4, PRRX1, MOV10, OLIG2, MYH10, CFAP20DC, SETD9, CR1, ZNF761, UNC5D, HOMER2, SLC31A2, WDR89,
AGPS, PCNP, CFAP299, SMAD4, RUNX2, SCN2A, VCX3B, SMIM11, MRGPRX2, MAP3K1, ASB15, UTS2, GNE, H2AB1, H2AB2, CDH9, HADH, ZNF165, SESN2, SCLT1, HOXC10, HERPUD2, ARHGEF18, PDPK1, TRIM26,
IQCB1, DMAP1, PCDHGA3, KATNAL1, THOP1, GOLT1A, GJE1, GPATCH4, CADPS2, AGL, CKLF, TK2, CKLF-CMTM1, CD200R1, DYNC1LI1, DET1, ARHGEF38, TRIM67, SRGN, CHERP, SERINC1, OR1A2, BRIP1, LYG2, LRCH2,
ZNF155, HADHB, ARMCX6, SPDYC, HGD, RCBTB1, GRXCR1, UGGT1, IL9, SERINC3, CFAP300, TUSC3, PDE6C, ANAPC5, RNF34, ATF7IP, GALP, DUSP14, SEC11C, PPIL4, TSLIG1, KRTAP2-3, PRCC, MPIG6B, IL4,
TBC1D31, MCUB, MSI2, ARRDC4, CZIB, FBXL5, AARSD1, SPACA7, NENF, TINAG, ILF3, KRTAP10-11, SERPINI2, HINT3, DCAF13, ATP13A5, NT5E, OR2L8, PRELID2, THADA, CYP3A43, TLR1, PARP14, RBM27, ZC3H11B,
DYDC2, OR2T11, ERICH2, TMCO2, IVD, NCOA4, OR2T5, LAP3, B4GALT3, ZNF208, OR4C3, TSPAN19, TRIML2, SERPINA7, NLRP2, UBE2D1, KRTAP19-8, MED17, PSMD1, AGR3, MYL1, AKAP9, GPRC5A, WFDC10B, CILP,
SUMF1, GH1, UFC1, RLIG1, OR12D1, DMXL1, ARMH2, PCDHB10, ASB2, RNF138, RBM10, OR2AJ1, ZNF682, YPEL5, CTSK, SCN2B, KGD4, PAX9, CPNE2, CENPVL1, SPATA9, PROS1, LYPD8, USP13, COL12A1,
SLC48A1, HGS, USP11, RPTOR, OR13D1, EXO1, MRPS31, DIO2, FAM24B, ZNF488, ANKMY2, OR8G1, OR14A16, PCDH10, THG1L, ATP10D, ISOC2, MIA3, ITGAL, ABCG1, LACTB2, ACMSD, MCF2, OR4K17, COL6A3,
DCC, ASAH2, TMEM37, SETD4, PTPRD, BCAR3, SLC39A12, SLC13A1, TRIM42, DNAJC15, TC2N, STXBP6, SEC22B, ELP5, MED11, TMEM63B, EPB41L4A, FABP2, ZNHIT6, RNASE9, ETV5, ZNF573, KRTAP17-1, EXOC4, WDR11,
MTG1, PRRG3, OR8H2, SDAD1, HSPA13, RBM39, PCDHA8, RNF133, PIGM, SESN3, DUT, KRIT1, SLC50A1, KRTAP9-6, IMPG2, TRIM58, RIMKLB, RANGAP1, LAMB3, NBPF19, GTF2F2, TMC2, CPLX2, OR7A5, CFAP210,
TM4SF1, INCENP, MYOM2, COL6A5, RCAN1, ILF2, IL17RD, RPL32, RPGRIP1L, STPG4, IFNK, OR5F1, NLRP7, AGGF1, ERI3, CDH10, C1GALT1, SLC7A11, RAPGEF4, MRFAP1, MEIS2, OR4N4, TPO, ZNF383, PTPRU,
ZNF585B, KMT2E, TLR4, NDUFC2, FERRY3, ALKBH1, SLIRP, MTDH, IFT80, GYS2, ATP23, MCMDC2, WDR25, DZIP3, ITGB5, USP7, ZNF804A, LYRM9, TECTA, LMCD1, LPA, SCYGR3, NFIA, GOLGA6A, LYNX1-SLURP2,
RAMACL, SYCE1L, TOGARAM1, ZBED1, DHRSX, OVCH2, SOS2, SNW1, MASTL, RSRC2, KNTC1, DGKH, CLCF1, SALL2, HMGCL, HEY2, LRRN4CL, FAM185A, HVCN1, EMC2, TRABD2A, SYNGAP1, RPH3A, PRSS55, PPARGC1A,
SPATA16, SLC9A7, NEUROD6, TCHHL1, YY2, KLK14, OGG1, TLR8, CLEC5A, PARD3, SZT2, MED8, ENPP5, DEFB109B, RPS21, UBP1, TMEM156, RPS20, CCPG1, PIERCE2, H3-5, MPHOSPH10, MCEE, MPG, SPATA7,
ALDH1A1, CSNK2A3, PDHX, PDIK1L, IFT56, RAPGEF2, TBC1D3G, DUT-AS1, PLGLB1, MICA, ARL17B, PDE7B, PHF24, PPP6R2, RPS27A, LRRN1, CDRT15, CIITA, UBAP1L, FMO4, NIF3L1, PKP4, TMEM100, ESYT1, ZC3H10,
NECAP2, FOXP3, CNKSR3, ANAPC15, SCAF1, COL5A2, LRRC69, OR2T7, NAA35, ZNF366, HEMK2, PATE1, LCLAT1, CFAP53, GPHRA, FAM151B, GALNT8, TAAR6, WDR12, NBEAL1, GARNL3, OR10A3, OR52A5, PHF6, ATAD1,
TRAPPC4, RPS25, ZNF587B, DEFA1B, DEFA3, DEFA1, XIRP2, PGM1, LRRTM1, SORBS1, TRAF7, ZNRF2, ZNF420, UBC, OTOA, CEP76, CLCC1, UBE2D2, KRTAP6-3, U2AF1L4, HENMT1, SNX21, CENPA, DTX2, OSGIN1,
PRSS16, RND1, OR4K1, MBLAC1, CFDP1, DNALI1, LCE2A, RPS4Y1, CSTPP1, USP48, ADRA1A, CDKN3, ZNF589, MED9, IL10, TLR3, MTX1, PLOD1, ELAPOR1, OR6N2, TNFSF14, GFRAL, CXADR, SKOR2, ARL5A,
SPDYE13, SNX18, ADGRG4, MEIKIN, ATP2A1, TEKT5, CCDC69, SLC2A9, STAP1, BAIAP3, MCM5, ERVW-1, OR9A4, ELP4, IMMP1L, TGM6, ATOH1, GPHN, OPRPN, CDC14A, ATXN3L, ABCF3, OR6K6, RAB34, SLC38A9,
OCLN, RETN, ACSM1, R3HDM2, ACOT8, KRTAP10-12, MKRN2OS, SYCP2, SLC30A10, EIF4ENIF1, SLC25A52, OR6A2, INPP5D, PBRM1, IL4I1, FGF16, ZNF606-AS1, MMAB, ADGRG1, ADH7, FRG2C, MARVELD2, CCDC149, FAM209A, MSH4,
GATD3, CETN1, PF4V1, HMGCS2, OCM2, AGTRAP, WASH8P, NCAPG, ADA2, EIF1AX, KANTR, POTEC, NEUROG2, LXN, OAS1, KRTAP24-1, GMNC, CLDN23, ACOX3, OR4C16, REG3G, PRKAG2, SECISBP2, KCNH8, ST7L,
SGF29, LRRC39, HRK, ZNF778, POF1B, C1QTNF9B, PRRG1, NR4A3, SF3B1, S100P, COPS2, REEP1, ATP6V0A2, OR8D4, MIER3, SOWAHA, TEX22, FBXW10B, P2RY10, OR5J2, MUC7, NPS, KLHL4, COQ8A, PKN2,
GC, CD55, PHC1, VWC2, GRAMD1B, RAB40A, SREK1IP1, GUCA1B, RPP38, MTG2, AK9, FGF12, PSD4, ZNF287, CCNC, KCTD8, PPP6R1, TYW1, OR11G2, HECTD4, COG5, TXNDC12, HEPACAM2, CBR1, TNS1,
PRRT1B, NCAM1, DRP2, WDR20, SLC18B1, HSP90AA1, TMSB15C, ZMYM4, TMED7, DCPS, GLRX, HIKESHI, RHOJ, JUP, TMEM185A, CASC3, TMEM106A, H1-1, APOA1, YKT6, MVK, OR1L6, FGFR1OP2, INTS13, KLF12,
CLDN14, CYP4V2, KLHDC10, TOMM40, BANF1, EIF1AD, ITGBL1, LARP1B, PRSS22, TRIM49, SPANXN2, BRCA2, TRIM69, CRAMP1, UBL4B, MEOX1, LEPROTL1, OR5B12, FGF13, NPIPB8, SNAPC3, N4BP1, ZDHHC22, VCX, DPH5,
NCAPH, NOP56, MS4A6E, ABHD17C, SLC36A3, GLT8D2, HCFC2, REELD1, ATP6V1G3, OR8U1, SMAP1, OR51L1, ACSL4, CD48, RTF1, MICU1, RNASE8, LIPK, ZNF529, CTSB, NPVF, RTTN, REPIN1, TRIM25, PIK3C2B,
EQTN, CCR6, SPATA31D4, SPATA31D3, WEE1, ADD2, TSNAX, HOXC6, OPN5, NEGR1, TREML1, ZNF484, EFHC2, NOXA1, POTEB, ADPGK, ACTC1, ABCA7, TMEM178A, CHCHD6, SLC25A38, IL12RB2, EPHB4, MRPS22, NUFIP1,
GPALPP1, RNF141, TRIM64C, WASL, CCL7, CHI3L2, PSMA4, IGF1R, BLNK, KRT222, CLEC2D, ST18, BDKRB2, ACAD11, BARHL1, FMN2, SLC26A2, FBLN1, ZNF547, ROM1, PHLPP2, DYNLRB1, ZNF300, SERTAD2, UFM1,
KCNG4, ANKRD53, ZNF215, MVP, ATF6B, FIP1L1, MAPKBP1, ATP6V1G2, MS4A2, LRRC61, SNX9, CYSTM1, AFF1, SPMIP4, ZYG11A, IGF1, NTNG2, GAPDH, POLE2, USP54, EPAS1, RCAN2, VNN1, MS4A5, RPS6KB1,
TUBD1, UNC13B, KLHDC3, OR2T27, OR10G7, TMPRSS11D, SPRR2F, KIF23, EIF4H, VAPB, WDR6, PRDM7, ASB5, CTNNA2, GULP1, ITPR3, ARFIP1, KIAA2012, CNTN1, USP53, LGALS16, FAR2, FAM110D, CENPU, THSD4,
IL2, H2AC14, ARHGAP5, SLC17A8, MAPKAPK2, CDCA3, P4HTM, ADH5, RGS9BP, TRIM16, LOC102724023, OR1C1, OR2AP1, KRTAP5-2, WFDC2, AQR, WIPF2, RAG2, EGFL6, NDE1, FAM13B, HERC2, MYO1B, ATP6V1C1, MAF1,
YTHDC1, ZNF205, BMP3, LY6G6F, GABRB1, GABRA4, RNF26, PMEPA1, IL2RA, MATR3, NECTIN4, UQCRQ, NUDT4, UBE2F, CCDC70, EFCAB11, DEFB124, SULT1E1, CKAP4, KCNMB3, GBP6, RAB27A, PIGB, KHDRBS1, REP15,
ZNF614, UBN2, UGT2B7, ZNF852, SCRN3, DCAF8L2, CIRSR, MED31, DIAPH3, ESCO2, ARL2, KAZN, RADX, SART3, GLRX3, MAP7D3, CIRBP, SMYD5, REM2, S100A12, SHISAL2B, IPCEF1, SOX30, TLR7, SYS1,
HOXD1, GTF3A, ZBTB16, SLC26A3, GATC, DEFB108B, FAAP100, POU1F1, FBXO27, HERC3, IGSF8, KDM1B, TPMT, TBCA, OR1D2, RBSN, ADH1C, RIPOR2, SERPINA12, NUTF2, EIF2B3, ADO, IL31RA, CD164, TEX46,
CD300LD, CCN3, BROX, EXOSC8, KCNA1, PEDS1, ASCL4, LOC112694756, ZNF79, KRTAP10-4, ACTR3C, CCDC34, ASB9, MBLAC2, NDUFB3, DCTN1, KIAA0319, FGF5, OR4Q3, ADAMDEC1, HSPB3, H2BC17, SIKE1, SHBG, MDH1B,
FASTKD2, AMIGO2, S100Z, NIBAN1, CD74, ACCSL, JAK2, OR11H2, LMO7, FCHSD1, NMI, PRKCA, H2AC7, ZNF638, KLHL28, DIPK2A, BFAR, PARN, NUDT4B, COPB2, GK3, RHOXF1, HCAR1, KRTAP2-2, OR2B8,
PATE3, FAM219B, TTC21A, TMED2, GOLGA8T, NUTM2F, LILRB4, EFEMP2, PCDHA3, SLN, FAM163B, FNIP2, TIAM2, ANKRD29, CLK4, CIBAR1, PCDHA7, KDM2B, TVP23B, FPR1, H2BK1, UEVLD, MISFA, RRP7A, VWC2L,
PLEKHA3, SDR42E2, PHF14, IFT140, ARSJ, MTHFD2L, WASHC4, EMP1, RPP21, PERP, TGDS, ZNF334, WDR87, ZSCAN21, CD37, DEPDC7, DUSP18, TEX13C, PDE8B, TRIM43B, PAK1IP1, SPAST, YAP1, OR13G1, HLA-B,
P2RY13, AMBRA1, SMTN, CFAP43, CMA1, ATP13A4, L1TD1, KRT34, CDY1, CDY2A, PDXP, ATL1, UBXN10, PCDHB14, PRPF38B, KCNRG, EFCAB10, LRRC63, UTP14A, LGALS3, TSBP1, CDH22, FMNL2, EFCAB3, BIRC3,
PRAMEF1, CERS1, UMAD1, SPANXA1, TRMT10B, PAF1, ABCA9, TBXAS1, SLU7, PTTG1, CLEC2A, OR2G3, NXPE4, RAD51, PCDHGA11, TMEM52B, NACC1, SRARP, SLC30A8, SCAI, CPT1C, DUSP10, OR51B4, ZC3HC1, PSMA5,
UBAP2L, ZNF22, GPC6, NOMO3, NOMO1, ALPK2, DHX9, UBE2Z, EHF, COX15, SLC13A2, EXOSC2, ZNF483, S1PR1, OR5B3, GFY, PTH2, TCP11, LDB2, LMBRD1, TMIGD1, THAP2, RNF168, GEMIN2, COMMD3,
SLC44A3, PRR23E, MED7, FBXO17, SLC25A46, ZFAND3, NCOR1, PPP1R13L, TNFSF15, ZNF709, TBP, GABRG3, NFIB, RAPGEF6, GPR33, SPAG6, NUMA1, LRTOMT, LRRC51, SLC6A15, APOLD1, SEM1, SLC12A6, NAF1, SAMD15,
CILK1, DTHD1, AK1, MAGOHB, RBM26, FAM174B, SSU72L2, SSU72L1, SSU72L4, DKK2, KRT26, ZNF358, OR5M11, NUP155, RANGRF, ZNF124, RIN3, MSRB2, DRAM1, SLC9A9, CYTL1, RWDD2B, ANTXR1, RBM23, OR6X1,
MECR, CENPN, LZIC, NMNAT1, PCDHGC5, ZNF189, CDC23, NEK2, LCE4A, DUSP19, SLC36A4, GARIN2, NT5DC1, GLRA2, RAB18, CD81, TAS2R16, RPP14, RABL2A, HTD2, SPATA31A1, SPATA31A7, SPATA31A5, USH2A, ZMYM1,
TCIM, MINDY4, RBM46, GPX5, ST3GAL6, PPP1R13B, OR4F29, OR4F21, OR4F16, PGGT1B, EIF3F, TTC8, KAT14, NUDT13, STX12, ARG2, AWAT1, IFT74, CLDN12, SRSF8, NUDCD3, VPS4A, COL22A1, GPR151, AASS
